microRNA set: GO0045955 negative regulation of calcium ion dependent exocytosis
Species: Rattus norvegicus
Database: miEAA, miRWalk GO mature

microRNAs (2):
- rno-miR-34a-5p
- rno-miR-499-5p
